# homeostatic process

Organism: Bos taurus
Source: Gene Ontology annotations
Aspect: biological process
Further genes annotated only to more specific terms: 763
Evidence codes: IEA electronic annotation

Any biological process involved in the maintenance of an internal steady state. Homeostasis allows cells and organisms to maintain stable internal conditions despite varying external conditions.

Genes annotated directly (3):
- APPL2 (adaptor protein, phosphotyrosine interacting with PH domain and leucine zipper 2): involved in, IEA
- ATP6V0D1 (ATPase H+ transporting V0 subunit d1): involved in, IEA
- ATP6V1A (ATPase H+ transporting V1 subunit A): involved in, IEA

Identifier: GO:0042592
Synonyms: homeostasis
Parent terms: is a biological_process
Child terms with annotated genes: cellular homeostasis (407); multicellular organismal-level homeostasis (246); chemical homeostasis (516)
